Organism: Homo sapiens
Source: Harmonizome dataset PFOCR Pathway Figure Associations 2024
Set type: pathway
Association: protein-pathway associations extracted from figures in published literature
Measurement: association by literature curation

Genes (9):
- AHR (aryl hydrocarbon receptor)
- AHRR (aryl hydrocarbon receptor repressor)
- AIP (AHR interacting HSP90 co-chaperone)
- ARNT (aryl hydrocarbon receptor nuclear translocator)
- CYP1A2 (cytochrome P450 family 1 subfamily A member 2)
- CYP1B1 (cytochrome P450 family 1 subfamily B member 1)
- MT-CO2 (mitochondrially encoded cytochrome c oxidase II)
- NQO1 (NAD(P)H quinone dehydrogenase 1)
- SRC (SRC proto-oncogene, non-receptor tyrosine kinase)

Set: PMC11144369__F1
Outlines of the AhR signaling pathway (Pathway Figure Optical Character Recognition, )
Study: PMC11144369
Link: https://pfocr.wikipathways.org/figures/PMC11144369__F1.html
